# phosphatidylethanolamine flippase activity

Organism: Sus scrofa
Source: Gene Ontology annotations
Aspect: molecular function
Evidence codes: IEA electronic annotation

Catalysis of the movement of phosphatidylethanolamine from the exoplasmic to the cytosolic leaflet of a membrane, using energy from the hydrolysis of ATP.

Genes annotated directly (3):
- LOC100156421 (phospholipid-transporting ATPase FetA): enables, IEA
- ABCA4 (ATP binding cassette subfamily A member 4): enables, IEA
- ATP11A (ATPase phospholipid transporting 11A): enables, IEA

Identifier: GO:0090555
Synonyms: phosphatidylethanolamine flippase activity (exoplasmic to cytosolic leaflet)
Parent terms: is a glycerophospholipid flippase activity
